Gene list: umbilical vein endothelial cell line
Species: Homo sapiens
Database: Harmonizome dataset TISSUES Text-mining Tissue Protein Expression Evidence Scores
Set type: tissue
Association: protein-tissue associations from automated text-mining of biomedical literature
Measurement: association by text-mining

Genes (669):
SELE, VCAM1, ICAM1, NOS3, VEGFA, TNF, KDR, AKT1, VWF, F3, CDH5, FGF2, IL1B, FLT1, SELP, PLAT, THBD, FN1, HBA1, SERPINE1, CCL2, HBA2, PLG, MMP2, CXCL8,
CASP3, ATR, COL18A1, EDN1, ESAM, ANXA5, ITGA4, SEBOX, OLR1, IL1A, F2R, NFKBIA, MMP9, ANGPT1, CADM1, PROCR, JUN, PTGS2, IL6, ANGPT2, PLAU, ITGAM, ITGAL, MAPK3, DECR1,
TFPI, SOD2, MBTPS1, FGF1, HIF1A, KNG1, BAX, NOX4, SELL, ALB, HMOX1, ICAM2, SRC, MAPK8, MTOR, RAC1, RAC3, CAT, KLF2, CD34, PGF, SIRT1, TP53, DDAH2, CAV1,
HMGB1, NRP1, CXCL12, TIMP2, TIMP1, THBS1, CD44, METAP2, MMP1, MAEA, TGFB1, MCAM, PXN, ACE, ATP5PF, STAT3, SCARB1, ECE1, CSF2, F10, MMP14, PDGFB, PPARG, CASP9, CD36,
ANXA2, ANG, SCARB2, GJA4, VCL, DNM1, F8, MAPK14, APOE, CASP8, ENG, EOLA2, ITGB2, TLR4, C5AR1, F12, RPS6KB1, CDC42, ATIC, CCND1, RAPGEF3, COL4A2, INS, RELA, PARP1,
PTGIR, CD40LG, DDAH1, GLB1, TIE1, CXCR2, CD55, GJA1, GPX1, SELPLG, EGR1, GPX4, PTGS1, SERPINC1, ADM, DLL4, PPARA, VEGFC, EIF2AK3, TNFRSF1A, GPX5, MPO, ITGA2B, HSP90AA1, ETS1,
S1PR1, GCH1, TSPO, FGFR1, CYBA, PF4, LPA, OCLN, IL4, ITGAV, F2, PLA2G1B, CD40, F7, CX3CL1, CCN2, HMGCR, ROBO4, NFE2L2, CEACAM3, AGER, ESR1, ITGB3, HSPD1, GAPDH,
CDKN1A, PTGIS, TJP1, ADAMTS1, IGF1, HGF, BCL2, ITGB1, BCL2L1, CXCR1, RASGEF1C, PRTN3, PSMC6, HBEGF, ESM1, ITGB4, SLC29A1, REL, ST8SIA2, APOH, CXCL5, LDLR, CRP, SPHK1, C1QBP,
PRCP, CDK2, LGALS9, ALPL, METAP1, NOS2, NR1I2, ITGA5, ALPG, CXCL10, ALPP, ELANE, PLA2G4A, AGTR1, VASP, PCLAF, TLR2, LIPG, MANEA, THSD7A, CEACAM1, DNTT, COX5A, HRAS, HOXB2,
CDK4, SLC7A1, PDE9A, IKBKB, TERT, CXCL16, PTAFR, KRT1, CD4, PPARD, HSPA4, F2RL1, ID1, IFNA1, EGFR, TSPAN17, PIGF, CLDN5, ILK, ACTB, ANGPT4, BECN1, NOTCH1, KNDC1, JAK2,
BIRC5, RRM1, TXN, PTPN11, CCN1, TNFSF15, TFPI2, ITGA2, OSM, COX17, CREB1, KL, MYLK, ACTG1, FOS, ZC3H12A, SP1, NAMPT, HDAC9, PKN3, ATF3, P2RY2, PROS1, NT5E, STX2,
NBPF8, RBMS1, CX3CR1, TF, RNASEH2A, STK11, CREG1, ANPEP, MMP7, TXNDC17, IGHV3-30, ROBO1, MET, TBXAS1, PDGFC, RTN4R, EFNB2, CCR2, STAT1, TNFRSF1B, CTSG, TNFSF10, ADAMTS13, CA4, IL33,
UTS2, IFI16, KLKB1, PROM1, CCL13, EFNA1, NFKBIB, ASS1, CALM2, CALM3, CALM1, IL3, ZHX2, SLC7A2, NFKBIE, XIAP, CXCR4, BSG, ADAM15, STX1A, CDH13, ADAM17, TGFB2, RHOB, CXCL1,
PDZD4, HDAC7, RB1, STC1, MAP2K1, PI3, SERPINB1, ABCA6, RETN, APLNR, PTPN3, NPR1, PLEC, CNMD, FOXO1, TMSB4X, CD151, HPSE, CCL5, MMP3, ESR2, UCP2, ERN1, NUCLEOLIN, SDC4,
CEACAM8, NOX1, CXCL3, C1S, NPPC, CYSLTR2, CALCRL, TSPAN15, RNASE4, TSPAN14, CD59, ATG13, GUCY2C, ATF4, TXNIP, BIRC2, PDE4A, ZNF83, IRS1, WTAP, PTEN, AKR1B1, LOX, CSHL1, KCNN4,
PRDX5, TYRO3, CCNB1, PTPRD, P4HB, ICAM3, PTPN12, SDC2, CCL3, ANXA7, SNX24, ROCK2, EDNRA, PLCL1, TYMP, GBP1, FASLG, ARHGAP35, HECA, PRKD1, LAMP1, ZMYND8, BMP2, PTK2, MIR221,
ITGBL1, SOX18, LRPAP1, MARK3, ACVRL1, ENO1, LTA, AKAP12, LPAR2, PLA2G10, CRK, PCNA, MAP1LC3B2, CYSLTR1, SRSF4, F9, IFI6, PRDX2, NUDT6, EDN3, GCHFR, OR10A4, HSP90B1, FLT4, SLC25A16,
DOHH, NOSTRIN, CD58, ADIPOR1, APOA1, RCAN1, AZU1, CCS, LEP, EML1, CDH2, SUSD6, MAP4, MAN1C1, ATF6, IL13, DNAH8, SOCS3, NFKB2, FGFR2, CDC42EP1, MIR146A, NCKAP5, SERPINA4, DDIT3,
RAB34, ZC3H12C, NOTCH4, MFGE8, C1QC, H2AX, DIABLO, CR1, CTNNB1, CCN3, SPP1, DDOST, IRF1, EPOR, FUT7, MEOX2, EDN2, GDF15, PFN1, BMX, KLK1, IFNB1, ANTXR1, PTGDS, BIRC3,
IMP3, CAST, DUSP4, ARF3, JUP, DPP4, TGIF1, TSC22D3, TRAF1, LAMA4, COL4A3, TRAF2, CCL20, RPA1, EPHB4, CD46, TSPAN33, SNN, RAMP2, TFRC, ZNF444, IL2, TAGLN, PLCG1, F5,
TUBA1A, CALR, ENTPD2, ENOX1, TNFRSF6B, PTK2B, GSTA4, ARHGEF15, CD63, RAD9B, MIR21, SERPINF1, PCF11, NKIRAS1, STX1B, TAP1, KAT5, BDKRB1, CTTN, NPPA, FPR2, CCR8, CD93, NBPF10, CARD17P,
F11R, IL10, PPIG, ATG5, CD177, PAK1, PRPF19, PHACTR1, AAMP, SERPINF2, AIFM1, CBS, ITGA3, COL4A1, RELB, GSTA3, ARHGEF2, GSTA2, WNT2, CTSB, CTNND1, DUSP16, AOC3, GSTA1, MIF,
MDK, VASH1, IL33R, GDF2, SIRT6, DDA1, TGM2, CCR4, TLR3, FADD, CCR3, CDK6, CFL1, GRB2, TNFSF4, ATP2C2, CCN6, DDX46, PKN1, PLA2G2A, MIR210, MAN1A2, CDCA8, PPM1B, OGT,
KLF4, BTN2A1, DUSP5, KCNG2, AGO2, STAB1, MMP10, AFTPH, CALCA, UGCG, EPHA2, NR3C1, TRIB3, LYVE1, FARSB, PML, RECK, FBLN7, BDKRB2, MAP2K4, IL32, IGFBP7, THPO, TRPC1, MAP1LC3B,
IRAK1, MAPK11, CSN3, SMAD2, HDAC5, FUT6, TPM1, ZNF71, SEPTIN11, MYD88, CDKN1B, TGFBR2, TFAM, EEA1, GCLM, CCR5, THRAP3, KCTD13, CHST4, IGF1R, ANXA8, NFAT5, HOXC9, RET, AGTR2,
ANGPTL4, INSR, PROX1, CLDN7, SERPINA5, EIF4EBP1, FARS2, ARHGEF12, RAB30, ZNF580, GATA2, PTPA, H4C5, H4C8, H4C1, H4C9, H4C11, H4C12, H4C4, H4C3, H4C6, H4C2, H4C15, H4C14, LGALS1,
PTS, EPHB2, CD47, TRADD, GPER1, H4C13, H4C16, AHR, ITGB8, PPP6C, ABCD2, TMBIM4, MAPK7, ADORA2B, LTBR, ITGB6, CYP1A1, HEY2, SRGN
